GO term: beta-galactoside alpha-2,6-sialyltransferase activity
Species: Sus scrofa
Database: Gene Ontology annotations
Description: Catalysis of the reaction: CMP-N-acetylneuraminate + beta-D-galactoside = N-acetyl-alpha-neuraminyl-(2->6)-beta-D-galactosyl derivative + CMP + H+.
Identifier: GO:0003835
Synonyms: beta-galactosamide alpha-2,6-sialyltransferase activity; beta-galactoside alpha-(2,6)-sialyltransferase
Parent terms: is a sialyltransferase activity
Aspect: molecular function
Evidence codes: IBA biological aspect of ancestor; IEA electronic annotation

Genes annotated directly (2):
- ST6GAL1 (ST6 beta-galactoside alpha-2,6-sialyltransferase 1): enables, IEA; IBA
- ST6GAL2 (ST6 beta-galactoside alpha-2,6-sialyltransferase 2): enables, IEA; IBA
